Organism: Homo sapiens
Source: Probes & Drugs

Targets (8):
- PRKAA1 (protein kinase AMP-activated catalytic subunit alpha 1): biochemical pActivity 8.38; cellular pActivity 6.96
- PRKAB1 (protein kinase AMP-activated non-catalytic subunit beta 1): biochemical pActivity 8.38; cellular pActivity 6.96
- PRKAG1 (protein kinase AMP-activated non-catalytic subunit gamma 1): biochemical pActivity 8.38; cellular pActivity 6.96
- PRKAA2 (protein kinase AMP-activated catalytic subunit alpha 2): biochemical pActivity 8.38; cellular pActivity 6.96
- PRKAG2 (protein kinase AMP-activated non-catalytic subunit gamma 2): biochemical pActivity 8.38; cellular pActivity 6.96
- PRKAB2 (protein kinase AMP-activated non-catalytic subunit beta 2): biochemical pActivity 8.38; cellular pActivity 6.96
- PDE3A (phosphodiesterase 3A): biochemical pActivity 4.85
- PRKAG3 (protein kinase AMP-activated non-catalytic subunit gamma 3): biochemical pActivity 8.38; cellular pActivity 6.96

Compound: PF-06409577
